# thrombin-activated receptor activity (GO:0015057)

Organism: Homo sapiens
Source: miEAA, GO Annotations indirect mature

microRNAs (38):
- hsa-miR-4796-3p
- hsa-miR-186-3p
- hsa-miR-4466
- hsa-miR-744-5p
- hsa-miR-6843-3p
- hsa-miR-6739-5p
- hsa-miR-3659
- hsa-miR-6848-3p
- hsa-miR-6790-3p
- hsa-miR-3609
- hsa-miR-20b-5p
- hsa-miR-10b-5p
- hsa-miR-150-5p
- hsa-miR-93-5p
- hsa-miR-4706
- hsa-miR-526b-3p
- hsa-miR-1976
- hsa-miR-6733-5p
- hsa-miR-519d-3p
- hsa-miR-4749-5p
- hsa-miR-378a-5p
- hsa-miR-548ah-5p
- hsa-miR-640
- hsa-let-7a-5p
- hsa-miR-3153
- hsa-miR-10a-5p
- hsa-miR-1193
- hsa-miR-6778-3p
- hsa-miR-877-3p
- hsa-miR-106a-5p
- hsa-miR-33b-3p
- hsa-miR-20a-5p
- hsa-miR-17-5p
- hsa-miR-6821-3p
- hsa-miR-519e-3p
- hsa-miR-675-5p
- hsa-miR-106b-5p
- hsa-miR-515-3p
